# PMC3102668-pone.0019774.s021.xls-LT5 Vs LT4-up Regulation-Pig Gene Symbol

Organism: Homo sapiens
Source: Enrichr library Rummagene signatures
Set type: gene sets mined from supplementary tables of open-access papers
Resource: https://rummagene.com/

Labelled up (18):
MYH2 CKMT2 PGAM2 HADHA ENO3 PPP1R3C ENPEP PLN CAV1 ACO2 CAV2 SLC2A4 MAPK12 MYL11 AMPD1 RYR1 RPS20 MYH7

Study: PMC3102668
